IGFBP5
Homo sapiens, miEAA, miRTarBase mature

microRNAs (142):
- hsa-miR-106a-3p
- hsa-miR-1224-5p
- hsa-miR-1226-3p
- hsa-miR-1229-3p
- hsa-miR-1238-5p
- hsa-miR-1252-3p
- hsa-miR-125a-3p
- hsa-miR-1264
- hsa-miR-1270
- hsa-miR-130a-3p
- hsa-miR-130b-3p
- hsa-miR-140-5p
- hsa-miR-143-3p
- hsa-miR-145-5p
- hsa-miR-148a-3p
- hsa-miR-148b-3p
- hsa-miR-152-3p
- hsa-miR-16-2-3p
- hsa-miR-17-5p
- hsa-miR-185-5p
- hsa-miR-186-5p
- hsa-miR-18a-3p
- hsa-miR-1913
- hsa-miR-193a-3p
- hsa-miR-193b-3p
- hsa-miR-195-3p
- hsa-miR-197-3p
- hsa-miR-197-5p
- hsa-miR-203a-3p
- hsa-miR-204-5p
- hsa-miR-211-5p
- hsa-miR-297
- hsa-miR-301a-3p
- hsa-miR-301b-3p
- hsa-miR-3119
- hsa-miR-3122
- hsa-miR-3124-3p
- hsa-miR-3125
- hsa-miR-3150b-3p
- hsa-miR-3176
- hsa-miR-3190-3p
- hsa-miR-323b-3p
- hsa-miR-324-3p
- hsa-miR-331-3p
- hsa-miR-342-3p
- hsa-miR-3613-3p
- hsa-miR-3646
- hsa-miR-3666
- hsa-miR-379-3p
- hsa-miR-380-3p
- hsa-miR-380-5p
- hsa-miR-3913-5p
- hsa-miR-3915
- hsa-miR-3916
- hsa-miR-3922-3p
- hsa-miR-3925-5p
- hsa-miR-3928-3p
- hsa-miR-3928-5p
- hsa-miR-3934-5p
- hsa-miR-411-3p
- hsa-miR-4264
- hsa-miR-4268
- hsa-miR-4295
- hsa-miR-4306
- hsa-miR-4307
- hsa-miR-4328
- hsa-miR-4434
- hsa-miR-4446-5p
- hsa-miR-4464
- hsa-miR-4495
- hsa-miR-450a-1-3p
- hsa-miR-450b-3p
- hsa-miR-4516
- hsa-miR-4531
- hsa-miR-454-3p
- hsa-miR-4633-5p
- hsa-miR-4644
- hsa-miR-4689
- hsa-miR-4708-5p
- hsa-miR-4719
- hsa-miR-4726-3p
- hsa-miR-4733-3p
- hsa-miR-4748
- hsa-miR-4755-5p
- hsa-miR-4758-5p
- hsa-miR-4770
- hsa-miR-4773
- hsa-miR-4784
- hsa-miR-4796-3p
- hsa-miR-4797-3p
- hsa-miR-4797-5p
- hsa-miR-5000-5p
- hsa-miR-5006-3p
- hsa-miR-501-5p
- hsa-miR-5089-5p
- hsa-miR-510-3p
- hsa-miR-5190
- hsa-miR-532-5p
- hsa-miR-545-5p
- hsa-miR-548a-3p
- hsa-miR-548aa
- hsa-miR-548ap-3p
- hsa-miR-548ar-3p
- hsa-miR-548az-3p
- hsa-miR-548az-5p
- hsa-miR-548e-3p
- hsa-miR-548f-3p
- hsa-miR-548l
- hsa-miR-548t-3p
- hsa-miR-548t-5p
- hsa-miR-5571-5p
- hsa-miR-5579-5p
- hsa-miR-5582-3p
- hsa-miR-563
- hsa-miR-567
- hsa-miR-5703
- hsa-miR-5705
- hsa-miR-583
- hsa-miR-584-5p
- hsa-miR-587
- hsa-miR-6077
- hsa-miR-6083
- hsa-miR-6088
- hsa-miR-616-3p
- hsa-miR-623
- hsa-miR-625-3p
- hsa-miR-6507-5p
- hsa-miR-6513-5p
- hsa-miR-653-5p
- hsa-miR-6728-5p
- hsa-miR-6740-5p
- hsa-miR-6806-3p
- hsa-miR-6830-3p
- hsa-miR-6858-5p
- hsa-miR-6859-5p
- hsa-miR-6882-5p
- hsa-miR-7-5p
- hsa-miR-764
- hsa-miR-769-3p
- hsa-miR-7977
- hsa-miR-887-5p
- hsa-miR-892b
